# tRNA (guanine(18)-2'-O-ribose)-methyltransferase activity

Organism: Drosophila melanogaster
Source: Gene Ontology annotations
Aspect: molecular function
Evidence codes: ISS sequence or structural similarity

Catalysis of the reaction: S-adenosyl-L-methionine + guanosine 18 in tRNA= S-adenosyl-L-homocysteine + 2'-O-methylguanosine 18 in tRNA + H+.

Genes annotated directly (1):
- CG18596 (uncharacterized protein): enables, ISS

Identifier: GO:0141100
Synonyms: tRNA (guanine(18)-2'-O-)-methyltransferase activity; tRNA (guanosine(18)-2'-O)-methyltransferase activity
Parent terms: is a tRNA (guanine) methyltransferase activity
